# cytoplasmic side of Golgi membrane

Organism: Homo sapiens
Source: Gene Ontology annotations
Aspect: cellular component
Evidence codes: IDA direct assay; NAS non-traceable author statement

The leaflet of the Golgi membrane that faces the cytoplasm, including any protein embedded in, attached to, or peripherally associated with it.

Genes annotated directly (4):
- C3 (complement C3): located in, IDA PMID:23901101; NAS PMID:23901101
- CFB (complement factor B): located in, IDA PMID:23901101; NAS PMID:23901101
- CFP (complement factor properdin): located in, IDA PMID:23901101; NAS PMID:23901101
- HID1 (HID1 domain containing): located in, IDA PMID:21337012

Complexes and other annotated entities (2):
- Alternative pathway pathogen cell-bound C3 convertase complex C3bBbP: located in, NAS PMID:23901101
- Alternative pathway pathogen cell-bound C5 convertase complex C3bBbC3bP: located in, IDA PMID:23901101

Identifier: GO:0098548
Parent terms: is a cytoplasmic side of membrane; part of Golgi membrane
